# brush border membrane

Organism: Homo sapiens
Source: Harmonizome dataset GO Cellular Component Annotations 2015
Set type: cellular component

The portion of the plasma membrane surrounding the brush border. (Gene Ontology, GO_0031526)

Genes (44):
AQP1, SLC22A5, SHANK2, SLC26A6, SLC5A6, SLC27A4, NHERF1, SLC22A12, CUBN, PTH1R, ATP8B1, DRD5, SLC6A19, SLC6A14, LRP2, SLC17A3, SLC34A3, HSP90AB1, PEX19, SLC7A9, CYBRD1, SLC3A1, FOLR1, GNA13, ITLN1,
NPC1L1, CLTRN, CA4, KCNK1, PDZK1, PLD2, SLC5A1, TRPM6, SLC34A1, SLC46A1, SLC34A2, ATP6V0A4, B4GALT1, ATP7A, GNA12, SLC26A3, SLC6A18, SLC26A4, SLC9A3

Link: http://amigo.geneontology.org/amigo/term/GO:0031526
